Gene list: medulla oblongata
Species: Homo sapiens
Database: Harmonizome dataset TISSUES Curated Tissue Protein Expression Evidence Scores
Description: The part of the vertebrate brain that is continuous posteriorly with the spinal cord and that contains the centers controlling involuntary vital functions. (BRENDA Tissue and Enzyme Source Ontology, BTO_0000041)
Set type: tissue
Association: protein-tissue associations by integrating evidence from manual literature curation
Measurement: association by literature curation

Genes (8):
CPA5, DDX25, MAPK15, MRTFB, PHOSPHO1, PRDX5, SIRPD, SNRPD1
